Organism: Homo sapiens
Source: Harmonizome dataset GeneRIF Biological Term Annotations
Set type: biological term
Association: gene-biological term associations from literature-supported statements describing functions of genes
Measurement: association by literature curation

Genes (14):
- SYTL2 (synaptotagmin like 2)
- SYTL5 (synaptotagmin like 5)
- MLPH (melanophilin)
- EXPH5 (exophilin 5)
- PCBD2 (pterin-4 alpha-carbinolamine dehydratase 2)
- LIG3 (DNA ligase 3)
- CFHR1 (complement factor H related 1)
- SIN3A (SIN3 transcription regulator family member A)
- CFH (complement factor H)
- CATSPER3 (cation channel sperm associated 3)
- HDAC1 (histone deacetylase 1)
- SYTL3 (synaptotagmin like 3)
- SYTL1 (synaptotagmin like 1)
- SYTL4 (synaptotagmin like 4)

Gene set: pmid
